microRNA set: glomerular parietal epithelial cell differentiation (GO:0072139)
Species: Mus musculus
Database: miEAA, GO Annotations indirect mature

microRNAs (3):
- mmu-miR-122-5p
- mmu-miR-34b-5p
- mmu-miR-9-5p
